centriole-centriole cohesion
Rattus norvegicus, Gene Ontology annotations

The cell cycle process in which the two centrioles within a centrosome remain tightly paired.

Identifier: GO:0010457
Parent terms: is a cell cycle process; part of centrosome cycle
Aspect: biological process
Evidence codes: IBA biological aspect of ancestor; IEA electronic annotation; ISO sequence orthology; ISS sequence or structural similarity

Genes annotated directly (6):
- Cep44 (centrosomal protein 44): involved in, ISS; IBA; ISO
- Cntln (centlein): involved in, ISO
- Dctn1 (dynactin subunit 1): involved in, ISS; ISO
- Kif3a (kinesin family member 3a): involved in, ISO
- Odf2 (outer dense fiber of sperm tails 2): involved in, ISO
- Sgo1 (shugoshin 1): acts upstream of or within, ISO | involved in, IBA; IEA; ISO

Genes annotated directly: involved in, IEA; ISO (5):
- Cep135 (centrosomal protein 135)
- Cep250 (centrosomal protein 250)
- Cep68 (centrosomal protein 68)
- Crocc (ciliary rootlet coiled-coil, rootletin)
- Nin (ninein)
